Organism: Mus musculus
Source: Enrichr library MGI Mammalian Phenotype Level 4 2024
Set type: genes associated with a phenotype
Resource: http://www.informatics.jax.org/

Genes (9):
Atp7a, Fkbp8, Fras1, Frem2, Grip1, Haao, Pitx1, Smoc1, Tcirg1

Gene set: Clubfoot MP:0000576
